Oryctolagus cuniculus: curated Gene Ontology annotations (part 2 of 15)
Source: UniProt-GOA
Evidence codes: EXP inferred from experiment; IC inferred by curator; IDA direct assay; IMP mutant phenotype; IPI physical interaction; ISS sequence or structural similarity; NAS non-traceable author statement; ND no data; TAS traceable author statement

cytoplasm (cellular component, GO:0005737)
- RPS9 (Small ribosomal subunit protein uS4): located in, EXP PMID:31246176; located in, EXP PMID:26245381; located in, EXP PMID:30355441
- RPL19 (Large ribosomal subunit protein eL19): located in, EXP PMID:29856316; located in, EXP PMID:35679869; located in, EXP PMID:36653451
- MAGI2: located in, ISS
- AIF1: located in, ISS
- HNRNPK: located in, ISS
- AGL (Glycogen debranching enzyme): located in, ISS
- RPS21 (Small ribosomal subunit protein eS21): located in, EXP PMID:26245381; located in, EXP PMID:25601755; located in, EXP PMID:23873042
- RPS14 (Small ribosomal subunit protein uS11): located in, EXP PMID:35822879; located in, EXP PMID:26245381; located in, EXP PMID:33296660
- RPL23A (Large ribosomal subunit protein uL23): located in, EXP PMID:33296660; located in, EXP PMID:35709277; located in, EXP PMID:31246176
- ELP1 (Elongator complex protein 1): located in, ISS
- S100A9 (Protein S100-A9): located in, ISS
- SOD1 (Superoxide dismutase [Cu-Zn]): located in, ISS
- RPL14 (Large ribosomal subunit protein eL14): located in, EXP PMID:27863242; located in, EXP PMID:30293783; located in, EXP PMID:30355441
- RPS16 (Small ribosomal subunit protein uS9): located in, EXP PMID:27863242; located in, EXP PMID:30293783; located in, EXP PMID:23873042
- RPS20 (Small ribosomal subunit protein uS10): located in, ISS
- RPL23 (Large ribosomal subunit protein uL14): located in, EXP PMID:36653451; located in, EXP PMID:26245381; located in, EXP PMID:31768042
- AK1 (Adenylate kinase isoenzyme 1): located in, ISS
- P11957 (Metallothionein-1A): located in, ISS
- PPP2CB: located in, ISS
- KCNQ1: located in, ISS
- CYP1A1 (Cytochrome P450 1A1): located in, ISS
- KATNAL1 (Katanin p60 ATPase-containing subunit A-like 1): located in, ISS
- EIF2AK1 (Eukaryotic translation initiation factor 2-alpha kinase 1): located in, ISS
- PPIA (Peptidyl-prolyl cis-trans isomerase A): located in, ISS
- PODXL: located in, ISS
- RPS8 (Small ribosomal subunit protein eS8): located in, EXP PMID:33296660; located in, EXP PMID:35822879; located in, EXP PMID:36653451
- ACTA1: located in, ISS (part of mesenchymal stem cell)
- RPS15A (Small ribosomal subunit protein uS8): located in, EXP PMID:31246176; located in, EXP PMID:35679869; located in, EXP PMID:32286223
- FLCN: located in, ISS
- RPL29 (Large ribosomal subunit protein eL29): located in, EXP PMID:30293783; located in, EXP PMID:31609474; located in, EXP PMID:27863242
- LOC100348776 (C-C motif chemokine): located in, ISS
- AGO2: located in, ISS
- GNMT (Glycine N-methyltransferase): located in, ISS
- GYG1 (Glycogenin-1): located in, IDA PMID:9409751; is active in, ISS
- IMPACT (Protein IMPACT): located in, ISS
- CD34: located in, ISS
- ACTC1: located in, ISS (part of mesenchymal stem cell)
- NHERF1: located in, ISS
- EIF2B4 (Translation initiation factor eIF2B subunit delta): located in, ISS
- RPL10A (Large ribosomal subunit protein uL1): located in, EXP PMID:30517857; located in, EXP PMID:30293783; located in, EXP PMID:30355441
- MMP14 (Matrix metalloproteinase-14): located in, ISS
- RPS12 (Small ribosomal subunit protein eS12): located in, EXP PMID:35822879; located in, EXP PMID:25601755; located in, EXP PMID:31609474
- GPD1 (Glycerol-3-phosphate dehydrogenase [NAD(+)], cytoplasmic): located in, ISS
- RPL37 (Large ribosomal subunit protein eL37): located in, EXP PMID:30517857; located in, EXP PMID:26245381; located in, EXP PMID:33296660
- OGT (UDP-N-acetylglucosamine--peptide N-acetylglucosaminyltransferase 110 kDa subunit): located in, ISS
- ETF1 (Eukaryotic peptide chain release factor subunit 1): located in, ISS
- RPL24 (Large ribosomal subunit protein eL24): located in, EXP PMID:36653451; located in, EXP PMID:29856316; located in, EXP PMID:27863242
- RPS15 (Small ribosomal subunit protein uS19): located in, EXP PMID:31768042; located in, EXP PMID:30293783; located in, EXP PMID:26245381
- ACE (Angiotensin-converting enzyme): located in, ISS
- ARL1: located in, ISS
- ADRA1A (Alpha-1A adrenergic receptor): located in, ISS
- RPL41 (Small ribosomal subunit protein eS32): located in, EXP PMID:27863242; located in, EXP PMID:24995983; located in, EXP PMID:31768042
- SCP2 (Sterol carrier protein 2): located in, ISS
- RPS13 (Small ribosomal subunit protein uS15): located in, EXP PMID:31609474; located in, EXP PMID:29856316; located in, EXP PMID:26245381
- LOC100358571: located in, ISS
- CAPN1 (Calpain-1 catalytic subunit): located in, ISS
- FNIP1 (UDENN FNIP1/2-type domain-containing protein): located in, ISS
- RPS5 (Small ribosomal subunit protein uS7): located in, EXP PMID:30293783; located in, EXP PMID:30355441; located in, EXP PMID:27863242
- P80292 (Metallothionein-2E): located in, ISS
- LGALS3 (Galectin-3): located in, ISS
- EIF2S1 (Eukaryotic translation initiation factor 2 subunit 1): located in, ISS
- FBP1 (Fructose-1,6-bisphosphatase 1): located in, ISS
- SHMT2: located in, ISS
- PKM (Pyruvate kinase PKM): located in, ISS
- RPL9 (Large ribosomal subunit protein uL6): located in, EXP PMID:26245381; located in, EXP PMID:27863242; located in, EXP PMID:30293783
- PITPNA (Phosphatidylinositol transfer protein alpha isoform): located in, ISS
- STAT1 (Signal transducer and activator of transcription): located in, ISS
- RPL28 (Large ribosomal subunit protein eL28): located in, EXP PMID:36653451; located in, EXP PMID:27863242; located in, EXP PMID:29856316
- GPI (Glucose-6-phosphate isomerase): located in, ISS
- EIF4G1 (Eukaryotic translation initiation factor 4 gamma 1): located in, ISS
- PKP4: located in, ISS
- PTGES3 (Prostaglandin E synthase 3): located in, ISS
- RBM4 (RNA-binding protein 4): located in, ISS
- EIF4E: located in, ISS
- AKR1D1 (Aldo-keto reductase family 1 member D1): located in, ISS
- RPLP0 (Large ribosomal subunit protein uL10): located in, EXP PMID:33296660; located in, EXP PMID:35709277
- RPL8 (Large ribosomal subunit protein uL2): located in, EXP PMID:30355441; located in, EXP PMID:31768042; located in, EXP PMID:31246176
- RPL6 (Large ribosomal subunit protein eL6): located in, EXP PMID:31246176; located in, EXP PMID:30293783; located in, EXP PMID:26245381
- ANXA6 (Annexin A6): located in, EXP PMID:8967522
- CBS (Cystathionine beta-synthase): located in, ISS
- SPOCK1 (Testican-1): located in, ISS
- RPS2 (Small ribosomal subunit protein uS5): located in, EXP PMID:29856316; located in, EXP PMID:31609474; located in, EXP PMID:32286223
- RPS24 (Small ribosomal subunit protein eS24): located in, EXP PMID:27863242; located in, EXP PMID:35679869; located in, EXP PMID:26245381
- CSNK1A1: located in, ISS
- RPL32 (Large ribosomal subunit protein eL32): located in, EXP PMID:26245381; located in, EXP PMID:31246176; located in, EXP PMID:27863242
- PPARG (Peroxisome proliferator-activated receptor gamma): located in, ISS
- MME: located in, ISS
- PCBP1 (Poly(rC)-binding protein 1): located in, ISS
- PPP1CA: located in, ISS
- RPL13A (Large ribosomal subunit protein uL13): located in, EXP PMID:35709277; located in, EXP PMID:36653451
- PLA2G4A: located in, ISS
- RPL39 (Large ribosomal subunit protein eL39): located in, EXP PMID:26245381; located in, EXP PMID:30517857; located in, EXP PMID:33296660
- HINT1 (Adenosine 5'-monophosphoramidase HINT1): located in, ISS
- RPL10 (Large ribosomal subunit protein uL16): located in, EXP PMID:33296660; located in, EXP PMID:31246176; located in, EXP PMID:30517857
- BGLAP (Osteocalcin): located in, ISS
- EIF5A (Eukaryotic translation initiation factor 5A-1): located in, ISS
- AR: located in, ISS
- MAP2K1 (Dual specificity mitogen-activated protein kinase kinase 1): located in, ISS
- CAPN3: located in, ISS
- PAK2 (Serine/threonine-protein kinase PAK 2): located in, ISS
- ROCK1: located in, ISS
- EIF2B5 (Translation initiation factor eIF2B subunit epsilon): located in, ISS
- RPS23 (Small ribosomal subunit protein uS12): located in, EXP PMID:35679869; located in, EXP PMID:31609474; located in, EXP PMID:26245381
- MYO1B: located in, ISS
- TES (Testin): located in, ISS
- SHMT1 (Serine hydroxymethyltransferase, cytosolic): located in, ISS
- PTGR1 (Prostaglandin reductase 1): located in, ISS
- CASP3 (Caspase-3): located in, ISS
- RPS25 (Small ribosomal subunit protein eS25): located in, EXP PMID:30293783; located in, EXP PMID:26245381; located in, EXP PMID:32286223
- RPL27A (Large ribosomal subunit protein uL15): located in, EXP PMID:31609474; located in, EXP PMID:27863242; located in, EXP PMID:31768042
- RPS18 (Small ribosomal subunit protein uS13): located in, EXP PMID:36653451; located in, EXP PMID:35679869; located in, EXP PMID:27863242
- DYRK1A (Dual specificity tyrosine-phosphorylation-regulated kinase 1A): located in, ISS
- RPL36 (Large ribosomal subunit protein eL36): located in, EXP PMID:31246176; located in, EXP PMID:33296660; located in, EXP PMID:35679869
- RPL30 (Large ribosomal subunit protein eL30): located in, EXP PMID:29856316; located in, EXP PMID:33296660; located in, EXP PMID:30293783
- HPN: located in, ISS
- AOX1 (Aldehyde oxidase 1): located in, EXP PMID:8305467
- SLC9A1: located in, ISS
- GPX1 (Glutathione peroxidase 1): located in, ISS
- BLMH (Bleomycin hydrolase): located in, ISS
- CRYAA (Alpha-crystallin A chain): located in, ISS
- RPL13 (Large ribosomal subunit protein eL13): located in, EXP PMID:36653451; located in, EXP PMID:35709277
- ACTA2: located in, ISS (part of mesenchymal stem cell)
- SLFN14 (Protein SLFN14): located in, ISS
- RPL31 (Large ribosomal subunit protein eL31): located in, EXP PMID:31246176; located in, EXP PMID:36653451; located in, EXP PMID:26245381
- RAD51: located in, ISS
- FTH1 (Ferritin heavy chain): located in, ISS
- RPS29 (Small ribosomal subunit protein uS14): located in, EXP PMID:27863242; located in, EXP PMID:35679869; located in, EXP PMID:30517857
- CAV1: located in, ISS
- RAMP2: located in, ISS
- ACTG2: located in, ISS (part of mesenchymal stem cell)
- RPL35A (Large ribosomal subunit protein eL33): located in, EXP PMID:30293783; located in, EXP PMID:35679869; located in, EXP PMID:31246176
- TPD52 (Tumor protein D52): located in, ISS
- FTL: located in, ISS
- HSP90AB1: located in, ISS
- RPS27A (Ubiquitin-ribosomal protein eS31 fusion protein): located in, EXP PMID:33296660; located in, EXP PMID:25601755; located in, EXP PMID:31768042
- RPS19 (Small ribosomal subunit protein eS19): located in, EXP PMID:31768042; located in, EXP PMID:26245381; located in, EXP PMID:31609474
- RACK1 (Small ribosomal subunit protein RACK1): located in, EXP PMID:26245381; located in, EXP PMID:30355441; located in, EXP PMID:36653451
- P80291 (Metallothionein-2D): located in, ISS
- NR3C1: located in, ISS
- SARS1 (Serine--tRNA ligase, cytoplasmic): located in, ISS
- CLU (Clusterin): located in, ISS
- HSP90AA1 (Heat shock protein HSP 90-alpha): located in, ISS
- MAPKAPK2 (MAP kinase-activated protein kinase 2): located in, ISS
- CLIC1 (Chloride intracellular channel protein 1): located in, ISS
- FABP6 (Gastrotropin): located in, EXP PMID:8774740
- RPL17 (Large ribosomal subunit protein uL22): located in, EXP PMID:31609474; located in, EXP PMID:30355441; located in, EXP PMID:31768042
- CBR1 (Carbonyl reductase [NADPH] 1): located in, ISS
- APP: located in, ISS
- LYPLA1 (Acyl-protein thioesterase 1): located in, ISS
- RPL11 (Large ribosomal subunit protein uL5): located in, EXP PMID:36653451; located in, EXP PMID:35709277; located in, EXP PMID:31768042
- EEF2 (Elongation factor 2): located in, ISS
- S100B (Protein S100-B): located in, ISS
- MMAA (Methylmalonic aciduria type A homolog, mitochondrial): located in, ISS
- RPL4 (Large ribosomal subunit protein uL4): located in, EXP PMID:26245381; located in, EXP PMID:27863242; located in, EXP PMID:30355441
- RPSA (Small ribosomal subunit protein uS2): located in, EXP PMID:29856316; located in, EXP PMID:35709277; located in, EXP PMID:25601755
- RPL27 (Large ribosomal subunit protein eL27): located in, EXP PMID:35679869; located in, EXP PMID:31246176; located in, EXP PMID:36653451
- GAS2L2 (Growth arrest specific 2 like 2): located in, ISS
- PTGS2 (Prostaglandin G/H synthase 2): located in, ISS
- TP53: located in, ISS
- ADCY10 (Adenylate cyclase type 10): located in, ISS
- RPL3 (Large ribosomal subunit protein uL3): located in, EXP PMID:29856316; located in, EXP PMID:36653451; located in, EXP PMID:27863242
- ANG: is active in, ISS
- RPL38 (Large ribosomal subunit protein eL38): located in, EXP PMID:27863242; located in, EXP PMID:36653451; located in, EXP PMID:31768042
- YBX1 (Y-box-binding protein 1): located in, EXP PMID:16193061; located in, EXP PMID:12582179; located in, EXP PMID:16354698
- CA2 (Carbonic anhydrase 2): located in, ISS
- RPL36A (Large ribosomal subunit protein eL42): located in, EXP PMID:27863242; located in, EXP PMID:26245381; located in, EXP PMID:33296660
- RPS10 (Small ribosomal subunit protein eS10): located in, EXP PMID:30293783; located in, EXP PMID:26245381; located in, EXP PMID:31768042
- PPP5C (Serine/threonine-protein phosphatase 5): located in, ISS
- RPL7A (Large ribosomal subunit protein eL8): located in, EXP PMID:26245381; located in, EXP PMID:31246176; located in, EXP PMID:27863242
- MYLK: located in, ISS
- APEH (Acylamino-acid-releasing enzyme): located in, ISS
- FASN (Fatty acid synthase): located in, ISS
- CHI3L1 (Chitinase-3-like protein 1): located in, ISS
- PRKG1 (cGMP-dependent protein kinase 1): located in, ISS
- UBA52 (Ubiquitin-ribosomal protein eL40 fusion protein): located in, EXP PMID:36653451; located in, EXP PMID:35709277; located in, ISS
- RPS26 (Small ribosomal subunit protein eS26): located in, EXP PMID:25601755; located in, EXP PMID:35822879; located in, EXP PMID:23873042
- RPL15 (Large ribosomal subunit protein eL15): located in, EXP PMID:30517857; located in, EXP PMID:27863242; located in, EXP PMID:36653451
- P18055 (Metallothionein-2A): located in, ISS
- CAPN2 (Calpain-2 catalytic subunit): located in, ISS
- PTHLH (Parathyroid hormone-related protein): located in, ISS
- UBA1 (Ubiquitin-like modifier-activating enzyme 1): located in, ISS
- CLN3: located in, ISS
- SCNN1A: located in, ISS
- SNAP25: located in, ISS
- RNF123 (E3 ubiquitin-protein ligase RNF123): located in, ISS
- TPT1 (Translationally-controlled tumor protein): located in, ISS
- CRYAB (Alpha-crystallin B chain): located in, ISS
- RPL5 (Large ribosomal subunit protein uL18): located in, EXP PMID:31768042; located in, EXP PMID:36653451; located in, EXP PMID:30293783
- RPS7 (Small ribosomal subunit protein eS7): located in, EXP PMID:31768042; located in, EXP PMID:31246176; located in, EXP PMID:26245381
- RPS17 (Small ribosomal subunit protein eS17): located in, EXP PMID:31609474; located in, EXP PMID:35822879; located in, EXP PMID:35679869
- RPL35 (Large ribosomal subunit protein uL29): located in, EXP PMID:31246176; located in, EXP PMID:30355441; located in, EXP PMID:27863242
- EIF2B2 (Translation initiation factor eIF2B subunit beta): located in, ISS
- RPL18A (Large ribosomal subunit protein eL20): located in, EXP PMID:35709277; located in, EXP PMID:29856316; located in, EXP PMID:36653451
- WARS1 (Tryptophan--tRNA ligase, cytoplasmic): located in, ISS
- AHR (Aryl hydrocarbon receptor): located in, ISS
- RPL21 (Large ribosomal subunit protein eL21): located in, EXP PMID:29856316; located in, EXP PMID:30293783; located in, EXP PMID:33296660
- RPS28 (Small ribosomal subunit protein eS28): located in, EXP PMID:30517857; located in, EXP PMID:31768042; located in, EXP PMID:30293783
- UBE2Q2 (Ubiquitin-conjugating enzyme E2 Q2): located in, ISS
- APOBEC1 (C->U-editing enzyme APOBEC-1): located in, ISS
- CACNB3: located in, ISS
- RPS4X (Small ribosomal subunit protein eS4): located in, EXP PMID:33296660; located in, EXP PMID:32286223; located in, EXP PMID:35822879
- VEGFA: located in, ISS
- CA1 (Carbonic anhydrase 1): located in, ISS
- PPP2CA: located in, ISS
- APOB (Apolipoprotein B): located in, ISS
- ANXA1: located in, EXP PMID:8967522; located in, ISS
- RPS27 (Small ribosomal subunit protein eS27): located in, EXP PMID:35822879; located in, EXP PMID:30293783; located in, EXP PMID:29856316
- RPL12 (Large ribosomal subunit protein uL11): located in, EXP PMID:30517857; located in, EXP PMID:29856316; located in, EXP PMID:31246176
- RNF207 (RING finger protein 207): located in, ISS
- PRKCE: located in, ISS
- RPL26 (Large ribosomal subunit protein uL24): located in, EXP PMID:30355441; located in, EXP PMID:26245381; located in, EXP PMID:31609474
- TNFAIP8L2 (Tumor necrosis factor alpha-induced protein 8-like protein 2): located in, ISS
- EEF1A1 (Elongation factor 1-alpha 1): located in, ISS
- RPS3A (Small ribosomal subunit protein eS1): located in, EXP PMID:31609474; located in, EXP PMID:25601755; located in, EXP PMID:36653451
- PTPA: located in, ISS
- Wnt-11 (Protein Wnt): located in, ISS
- FAU (Ubiquitin-like FUBI-ribosomal protein eS30 fusion protein): located in, EXP PMID:29856316; located in, EXP PMID:35679869; located in, EXP PMID:25601755
- NOD2: located in, ISS
- RPS3 (Small ribosomal subunit protein uS3): located in, EXP PMID:35679869; located in, EXP PMID:31768042; located in, EXP PMID:26245381
- GAPDH: located in, ISS
- CTNNA1: located in, ISS
- PRKCA (Protein kinase C alpha type): located in, ISS
- RPL22 (Large ribosomal subunit protein eL22): located in, EXP PMID:31609474; located in, EXP PMID:29856316; located in, EXP PMID:33296660
- RPL18 (Large ribosomal subunit protein eL18): located in, EXP PMID:29856316; located in, EXP PMID:36653451; located in, EXP PMID:31246176
- MLC1: located in, ISS
- RPL7 (Large ribosomal subunit protein uL30): located in, EXP PMID:31768042; located in, EXP PMID:29856316; located in, EXP PMID:30355441
- KCNAB1 (Voltage-gated potassium channel subunit beta-1): located in, EXP PMID:11717160
- RPL37A (Large ribosomal subunit protein eL43): located in, EXP PMID:35679869; located in, EXP PMID:31609474; located in, EXP PMID:30293783
- RPS11 (Small ribosomal subunit protein uS17): located in, EXP PMID:30293783; located in, EXP PMID:30355441; located in, EXP PMID:35822879
- ARHGEF15 (DH domain-containing protein): located in, ISS
- RPL34 (Large ribosomal subunit protein eL34): located in, EXP PMID:33296660; located in, EXP PMID:35679869; located in, EXP PMID:31768042
- TFE3 (BHLH domain-containing protein): located in, ISS
- MTMR1 (phosphatidylinositol-3,5-bisphosphate 3-phosphatase): located in, ISS
- P80289 (Metallothionein-2B): located in, ISS
- SULT1C2 (Sulfotransferase 1C2): located in, IDA PMID:10481272
- P80290 (Metallothionein-2C): located in, ISS
- RPS6 (Small ribosomal subunit protein eS6): located in, EXP PMID:35679869; located in, EXP PMID:29856316; located in, EXP PMID:32286223
- AKAP9: located in, ISS
- HLTF: located in, IDA PMID:20562009
- IL1A (Interleukin-1 alpha): located in, ISS

cytoplasmic cyclin-dependent protein kinase holoenzyme complex (cellular component, GO:0000308)
- CDK14 (Cyclin-dependent kinase 14): part of, ISS

cytoplasmic dynein complex (cellular component, GO:0005868)
- DYNLL1: part of, ISS

cytoplasmic microtubule (cellular component, GO:0005881)
- SCTR: located in, ISS

cytoplasmic side of membrane (cellular component, GO:0098562)
- FKBP1A (Peptidyl-prolyl cis-trans isomerase FKBP1A): located in, IDA PMID:27468892

cytoplasmic side of plasma membrane (cellular component, GO:0009898)
- PKP4: located in, ISS
- S100A6 (Protein S100-A6): located in, ISS
- KCNAB1: located in, ISS
- ALOX15 (Polyunsaturated fatty acid lipoxygenase ALOX15): located in, ISS

cytoplasmic stress granule (cellular component, GO:0010494)
- RBM4: located in, ISS
- EIF4E: located in, ISS
- EIF2S1: located in, ISS
- EIF4G1: located in, ISS
- YBX1: located in, ISS

cytoplasmic vesicle (cellular component, GO:0031410)
- SOD1: located in, ISS
- C5AR1: located in, ISS
- MYOC: located in, ISS
- HYAL1 (Hyaluronidase): located in, ISS
- RAB25 (Ras-related protein Rab-25): located in, EXP PMID:9880326; located in, ISS
- APP: located in, ISS
- KCNK1: located in, ISS
- RHCG: located in, ISS
- HYAL2: located in, ISS
- GABARAP: located in, ISS
- RAB7A (Ras-related protein Rab-7a): located in, ISS
- AOAH (Acyloxyacyl hydrolase): located in, ISS
- MLC1: located in, ISS

cytoplasmic vesicle membrane (cellular component, GO:0030659)
- AQP2: located in, ISS
- KCNQ1: located in, ISS
- RAB11A: located in, ISS
- TRIM72 (Tripartite motif-containing protein 72): located in, ISS
- ANXA1: located in, ISS
- SCNN1B: located in, ISS

cytoskeleton (cellular component, GO:0005856)
- PKP4: located in, ISS
- ROCK1: located in, ISS
- ACTB: located in, ISS
- DYNLL1: located in, ISS

cytosol (cellular component, GO:0005829)
- AIF1: located in, ISS
- SOD1: located in, ISS
- OSBP: located in, ISS
- PPM1F (Protein phosphatase 1F): located in, ISS
- EIF2AK1: located in, TAS
- PPIA: located in, ISS
- CYCS (Cytochrome c): located in, ISS
- LOC100348776: located in, ISS
- GNMT: located in, ISS
- UBL4A: located in, ISS; located in, TAS
- CCT6: located in, TAS
- Q7M2K7 (Dystrophin): located in, TAS
- PPM1A (Protein phosphatase 1A): located in, ISS
- CAPN1: located in, ISS
- PITPNA: located in, ISS
- CLNS1A (Methylosome subunit pICln): located in, ISS
- B6V9S8 (T-complex protein 1 subunit eta): located in, TAS
- BAG6 (Large proline-rich protein BAG6): located in, TAS
- HPGD (15-hydroxyprostaglandin dehydrogenase [NAD(+)]): located in, TAS
- B2ZDY6 (T-complex protein 1 subunit alpha): located in, TAS
- ALDH1A1: located in, IDA PMID:12941160
- EIF4E: located in, ISS
- CAPN3: located in, ISS
- FKBP4: located in, ISS
- PAK2: located in, TAS
- EIF2S1: located in, TAS
- SHMT1: located in, ISS
- AOX1: located in, ISS
- GPX1: located in, ISS; located in, TAS
- ACTB: located in, TAS
- G1SQF0: located in, ISS
- SARS1: located in, ISS
- CLU: located in, ISS
- HSD17B14 (L-fucose dehydrogenase): located in, ISS
- BAX: located in, ISS
- B6V9S9 (T-complex protein 1 subunit beta): located in, TAS
- DPYSL3: located in, ISS
- HYAL2: located in, ISS
- DNM1L (Dynamin-1-like protein): located in, ISS
- PRKCG (Protein kinase C gamma type): located in, ISS
- RAB7A: located in, ISS
- ACO1 (Cytoplasmic aconitate hydratase): located in, ISS
- S100A6: located in, ISS
- EEF1A1: located in, TAS
- CRYL1 (Lambda-crystallin): located in, IDA PMID:15809331
- GAPDH: located in, ISS
- EIF4EBP1 (Eukaryotic translation initiation factor 4E binding protein 1): located in, ISS
- PRKCA: located in, ISS
- INMT (Indolethylamine N-methyltransferase): located in, ISS
- KCNAB1: located in, ISS
- TGM1 (Protein-glutamine gamma-glutamyltransferase K): located in, ISS
- ALOX15: located in, ISS
- IL1A: located in, ISS

cytosolic ribosome (cellular component, GO:0022626)
- RPS9: is active in, IDA PMID:23873042
- RPS21: is active in, IDA PMID:23873042
- RPS16: is active in, IDA PMID:23873042
- RPS20: is active in, IDA PMID:23873042
- RPS8: is active in, IDA PMID:23873042
- RPS15A: is active in, IDA PMID:23873042
- RPS12: is active in, IDA PMID:23873042
- RPS15: is active in, IDA PMID:23873042
- RPS13: is active in, IDA PMID:23873042
- RPS5: is active in, IDA PMID:23873042
- G1TS40 (40S ribosomal protein S24): is active in, IDA PMID:23873042
- RPS23: is active in, IDA PMID:23873042
- RPS25: is active in, IDA PMID:23873042
- RPS18: is active in, IDA PMID:23873042
- APOD (Apolipoprotein D): located in, ISS
- RPS29: is active in, IDA PMID:23873042
- RPS27A: is active in, IDA PMID:23873042
- RPS19: is active in, IDA PMID:23873042
- RPSA: is active in, IDA PMID:23873042
- RPS10: is active in, IDA PMID:23873042
- RPS26: is active in, IDA PMID:23873042
- RPS3A: is active in, IDA PMID:23873042
- G1U2Z9 (Small ribosomal subunit protein uS5): is active in, IDA PMID:23873042
- RPS7: is active in, IDA PMID:23873042
- RPS17: is active in, IDA PMID:23873042
- RPS28: is active in, IDA PMID:23873042
- RPS4X: is active in, IDA PMID:23873042
- RPS27: is active in, IDA PMID:23873042
- RPS3: is active in, IDA PMID:23873042
- RPS11: is active in, IDA PMID:23873042
- RPS6: is active in, IDA PMID:23873042

dendrite (cellular component, GO:0030425)
- KCNB1: located in, ISS
- KCNB2 (Potassium voltage-gated channel subfamily B member 2): located in, ISS
- MME: located in, ISS
- APOD: located in, ISS
- CRIPT (Cysteine-rich PDZ-binding protein): located in, ISS
- KCNA2: located in, ISS
- CAPN2: located in, ISS
- PRKCG: located in, ISS
- ARHGEF15: located in, ISS

dendrite cytoplasm (cellular component, GO:0032839)
- SOD1: located in, ISS

dendritic shaft (cellular component, GO:0043198)
- CRIPT: located in, ISS

dendritic spine (cellular component, GO:0043197)
- CTTNBP2: located in, ISS
- CRIPT: located in, ISS
- KCND2: located in, ISS
- PTPRO: located in, ISS
- DRD1 (D(1A) dopamine receptor): located in, ISS
- Q28613: located in, ISS

dense body (cellular component, GO:0097433)
- ACTB: located in, ISS
- ACTN1: located in, ISS

dense core granule (cellular component, GO:0031045)
- SPX (Spexin hormone): located in, ISS (part of pancreatic endocrine cell) PMID:17284679

desmosome (cellular component, GO:0030057)
- PKP4: located in, ISS

dynein axonemal particle (cellular component, GO:0120293)
- HSP90AB1: located in, ISS

dystrophin-associated glycoprotein complex (cellular component, GO:0016010)
- DAG1 (Dystroglycan 1): part of, IDA PMID:1913804

early endosome (cellular component, GO:0005769)
- KCNQ1: located in, ISS; colocalizes with, ISS
- ATP11B (Phospholipid-transporting ATPase IF): located in, ISS
- SORL1: located in, ISS
- APP: located in, ISS; part of, ISS
- CFTR: located in, ISS
- CLN3: located in, ISS
- ANXA1: located in, ISS
- LDLR: located in, ISS
- MLC1: located in, ISS
- CLCN3: located in, ISS

early endosome membrane (cellular component, GO:0031901)
- SLC9A3: located in, ISS
- SORL1: located in, ISS
- CFTR: located in, ISS
- ANXA1: located in, ISS
- CLCN3: located in, ISS
- SLC1A1: located in, ISS

egg coat (cellular component, GO:0035805)
- ZP3 (Zona pellucida sperm-binding protein 3): located in, EXP PMID:22842159; located in, ISS
- ZP4 (Zona pellucida sperm-binding protein 4): located in, EXP PMID:22842159; located in, ISS
- ZP1 (Zona pellucida sperm-binding protein 1): located in, EXP PMID:22842159; located in, ISS
- ZP2 (Zona pellucida sperm-binding protein 2): located in, ISS

elongator holoenzyme complex (cellular component, GO:0033588)
- ELP1: part of, ISS

endocytic vesicle (cellular component, GO:0030139)
- ANG: located in, ISS
- HYAL2: located in, ISS

endocytic vesicle membrane (cellular component, GO:0030666)
- RAB11A: located in, ISS

endomembrane system (cellular component, GO:0012505)
- GABARAP: located in, ISS

endoplasmic reticulum (cellular component, GO:0005783)
- PROC: located in, ISS
- ATP4B: located in, IDA PMID:7762614
- KCNQ1: located in, ISS; colocalizes with, ISS
- NPC1 (SSD domain-containing protein): located in, ISS
- Q2TIL1: located in, ISS
- SULF1: located in, ISS
- Q2LDA4: located in, ISS
- ATP11B: located in, ISS
- P4HB (Protein disulfide-isomerase): located in, ISS
- MYOC: located in, ISS
- TMEM109 (Voltage-gated monoatomic cation channel TMEM109): located in, IDA PMID:9720923
- CDS1 (Phosphatidate cytidylyltransferase): located in, ISS
- PLN (Phospholamban): located in, IDA PMID:16432188
- SORL1: located in, ISS
- TPD52: located in, ISS
- CLU: located in, ISS
- CLIC1: located in, ISS
- LYPLA1: located in, ISS
- GJA1: located in, ISS
- TP53: located in, ISS
- ZP2: located in, ISS
- CHI3L1: located in, ISS
- SCP2: located in, ISS
- HMGCR (3-hydroxy-3-methylglutaryl-coenzyme A reductase): located in, ISS
- RPL21: located in, ISS
- ATP2A1: located in, IDA PMID:12585965
- MLC1: located in, ISS
- CASQ1 (Calsequestrin-1): located in, ISS
- RPL34: located in, ISS

endoplasmic reticulum exit site (cellular component, GO:0070971)
- SEC16B (Protein transport protein Sec16B): located in, ISS

endoplasmic reticulum lumen (cellular component, GO:0005788)
- CES2 (Cocaine esterase): located in, ISS
- P4HB: located in, ISS
- HSP90B1 (Endoplasmin): located in, ISS
- H6PD (GDH/6PGL endoplasmic bifunctional protein): located in, ISS
- CALR: located in, ISS

endoplasmic reticulum membrane (cellular component, GO:0005789)
- TMED10: located in, ISS
- CYP1A1: located in, ISS
- JPH2 (Junctophilin-2): located in, ISS
- SEC16B: located in, ISS
- CYP7A1 (Cytochrome P450 7A1): located in, ISS
- TMEM109: located in, EXP PMID:21381722
- CYP8B1 (7-alpha-hydroxycholest-4-en-3-one 12-alpha-hydroxylase): located in, IDA PMID:1400444
- CYP2E1 (Cytochrome P450 2E1): located in, ISS
- PNPLA8 (Calcium-independent phospholipase A2-gamma): located in, EXP PMID:15629460
- CDS1: located in, ISS
- PLN: located in, ISS
- EIF5A: located in, ISS
- RAB2A: located in, ISS
- EEF1A2 (Elongation factor 1-alpha 2): located in, ISS; is active in, ISS
- SLMAP: located in, ISS
- HPN: located in, ISS
- BSG: located in, ISS
- AADAC (Arylacetamide deacetylase): located in, IDA PMID:10318829; located in, IDA PMID:15152005
- SORL1: located in, ISS
- FMO1 (Flavin-containing monooxygenase 1): located in, EXP PMID:2505769; located in, ISS
- KCNMA1 (Calcium-activated potassium channel subunit alpha-1): located in, EXP PMID:12438308
- ATP2A1: located in, EXP PMID:12585965; located in, ISS
- DIO1: located in, ISS
- ATP2A2 (Sarcoplasmic/endoplasmic reticulum calcium ATPase 2): located in, ISS
- CFTR: located in, ISS
- BAX: located in, ISS
- TYRO3 (Tyrosine-protein kinase receptor TYRO3): located in, ISS
- FMO5 (Flavin-containing monooxygenase 5): located in, ISS
- SLN (Sarcolipin): located in, EXP PMID:23362265
- CLN3: located in, ISS
- CANX (Calnexin): located in, ISS
- Ugt1a4 (UDP-glucuronosyltransferase 1A4): located in, ISS
- GRM6: located in, ISS
- HMGCR: located in, ISS
- CYP1A2 (Cytochrome P450 1A2): located in, ISS
- FMO4 (Dimethylaniline monooxygenase [N-oxide-forming] 4): located in, ISS
- CALU: located in, ISS
